Organism: Homo sapiens
Source: Enrichr library ProteomicsDB 2020
Set type: proteins with high abundance in a cell line or tissue by mass spectrometry
Resource: https://www.proteomicsdb.org/

Genes (211):
ABHD6, ACP3, ACTB, ACTG1, ACY1, ADAT1, AHDC1, AHR, AKT3, ALDH1A3, AMACR, AMOTL1, ANKIB1, ANPEP, ANXA1, ARHGAP39, ARHGEF11, ARHGEF40, BARD1, BCAS3, BCOR, BPNT2, BTF3L4, C1QBP, CA5B,
CABP7, CADM4, CALU, CAPS, CASZ1, CBFA2T2, CCDC28A, CDK2AP1, CGREF1, CHCHD4, CNIH4, COASY, COL4A2, COX6A1, CSPG4, CSPP1, DAP, DCAF16, DHPS, DIABLO, DPY30, DYNLL1, EHBP1, EIF4EBP1, ELF2,
ELOVL1, EPC1, ERO1B, EVI5, FAAP100, FAM114A1, FBXO11, FCER1G, FMNL3, FOSL1, FRMD6, GDPD1, GEMIN7, GLRX3, GNAO1, GNAS, GNG12, GSN, GTF2IRD1, H1-2, HAPLN1, HDGF, HMGA1, HMGA2, HNRNPK,
HPCAL1, HSBP1, IFT81, IL13RA2, IMPDH2, INPP5F, ITGB8, KANK1, KCNN4, KDM6A, KHDRBS1, KIAA1217, LARP6, LATS1, LMNA, LMTK2, LOXL4, LYST, MACROH2A1, MAGEA4, MAGOH, MANSC1, MAPK1IP1L, MED21, MED25,
MELTF, METTL2A, MOCOS, MPI, MT2A, MTAP, NACA, NAT14, NDEL1, NES, NHSL1, NKAP, NUCKS1, OSBPL10, PABPN1, PAFAH1B2, PDE1C, PDLIM3, PHC2, PHF12, PHF21A, PITPNC1, PLOD1, PLOD3, PLXNA2,
POFUT1, POGK, POLI, PPFIBP1, PPM1G, PPP1R35, PRAF2, PRKD1, PRR14L, PSMD14, PXN, PYGB, QDPR, R3HDM4, RCC1, RCN2, RELL1, REST, RGL2, RHOT2, RNF121, RNF5, RPL10A, RPL29, RPLP1,
RPLP2, RPS19, RPS5, RTN4, RUVBL1, S100A1, S100A13, SARM1, SDF2, SEC61G, SENP6, SERBP1, SH3BGRL3, SH3PXD2A, SHROOM3, SIK2, SLC20A1, SLC26A2, SLC4A7, SNRPE, SNX14, SOD3, SOX10, SPATS2L, SPCS1,
SPRY4, SREBF2, SSH1, STARD13, STOML2, STRA6, STX16, SVIL, SYNM, TAPT1, TATDN3, TBX3, THEM4, TMCO4, TNRC18, TNRC6C, TOMM6, TOR1AIP2, TPCN1, TRERF1, TSEN15, TTC21B, TUBB3, TUBB4A, UBQLN1,
UBQLN4, UBXN1, UBXN6, UGT8, UROD, USP40, VAT1L, YIF1B, YIPF2, ZBTB2, ZNF148

Gene list: Melanoma A-375 BTO:0002806 DEWinfluence 90s Rep1
